Organism: Aspergillus nidulans FGSC A4
Source: Gene Ontology annotations
Aspect: cellular component
Evidence codes: IBA biological aspect of ancestor

Genes annotated directly (1):
- ANIA_04598 (folliculin domain-containing protein): part of, IBA

GO term: FNIP-folliculin RagC/D GAP
A heterodimeric complex that functions as a GTPase-Activating Protein (GAP) Complex for members of the Rag family of GTPases. In the budding yeast, this complex contains Lst4 and Lst7, while the orthologous mammalian complex contains follicular (FLCN) and either follicular interacting protein 1 (FNIP1) or FNIP2.
Identifier: GO:1990877
Synonyms: BFC complex; FLCN-FNIP1 complex; FLCN-FNIP2 complex; FNIP-Folliculin RagC/D GAP complex; Lst4-Lst7 complex
Parent terms: is a GTPase activator complex
